ZINC
Homo sapiens, DSigDB

Evidence: text mining of abstracts

Genes named with it (187):
- AATF: PMID 21514019, 25050335, 24120228, 24595748, 23363418, 23363418
- ABCA1: PMID 23257164, 21605499, 22110361, 23466072, 22796485, 20624960
- ACE: PMID 21862265, 23647543, 20170101, 20599761, 21921421, 21921421
- ACHE: PMID 23353586, 23196370, 25050335, 24430501, 23613148, 23973552
- ACKR5: PMID 22733820, 24586582, 23954399, 23954399, 20427734, 22932891
- ADAMTS13: PMID 22907753, 24253039, 20166898, 20166898, 21479334, 22542594
- AGT (angiotensinogen): PMID 22752877, 22776205, 20823713, 21598338, 22586493, 20705924
- AKR1B1: PMID 21796522, 21800321, 21603707, 19082766, 20515113, 23908661
- ALB: PMID 21526258, 22239162, 20571168, 23964387, 23964387, 23454224
- APEX1: PMID 21935692, 21939673, 21939673, 21790058, 21605570, 21605570
- APP: PMID 19847781, 24804511, 22992540, 24004830, 21152187, 22121980
- ASRGL1: PMID 21601560, 24862443, 22385657, 21594652, 22922308, 20586194
- ATP1A3: PMID 21630459, 24647005, 20935496, 21797230, 23050852, 24418207
- ATP1B1: PMID 22387457, 21813502, 23712905, 24326189, 23206707, 23090582
- ATP8A2: PMID 24943126, 21333546, 21289295, 24629910, 21865858, 23867494
- AURKB: PMID 22664968, 21681600, 20170101, 24980648, 21643752, 21813647
- AVSD1: PMID 19889636, 21310620, 22539995, 20363377, 22101736, 21220346
- BCL2: PMID 20392095, 20728251, 21320058, 22415078, 21182165, 21301411
- BCR: PMID 21756961, 19067203, 21457188, 21500724, 20969985, 20473633
- BDNF-AS: PMID 23089648, 21602609, 20064930, 20064930, 21752551, 23601471
- CA3: PMID 23312766, 22766378, 21946308, 23772088, 24732418, 24741109
- CASP3: PMID 20507184, 20006607, 21642866, 20333753, 21997737, 22415078
- CBL: PMID 24855375, 24844133, 24976683, 23611928, 24430544, 24301558
- CBLL2: PMID 23403927, 21070970, 21543335, 21215282, 21172006, 20835240
- CBX8: PMID 21896485, 20949559, 21308721, 19802870, 22190929, 21557275
- CD4: PMID 24798767, 23527009, 22652651, 21737139, 21471301, 20706986
- CD8A: PMID 23527009, 20404101, 21471301, 20706986, 20546866, 23289009
- CDH2 (cadherin 2): PMID 22949637, 23989161, 24999604, 21177849, 21908891, 21908891
- CDKN2A: PMID 23468667, 23304554, 23133376, 23219941, 21557991, 21523713
- CDKN3: PMID 24294107, 24135613, 24647005, 22801370, 22801370, 19898899
- CDT1: PMID 23104637, 23181365, 23893241, 22108807, 21402859, 22049154
- CEACAM1: PMID 20721639, 21103089, 24407212, 19369052, 22206865, 21531376
- CFB: PMID 21937157, 23521490, 23867917, 24926965, 23786145, 24018656
- CHMP2B: PMID 24566822, 22297381, 22749781, 22068728, 22736759, 22534978
- COX8C: PMID 22646482, 23065468, 23115597, 22362755, 22362755, 21422171
- CP (ceruloplasmin): PMID 22796614, 21271298, 22730635, 22004485, 21943852, 21876546
- CPQ: PMID 24055078, 23176597, 21508329, 20609366, 21146536, 22901392
- CSH1: PMID 21417297, 23586590, 21689070, 20980787, 24375963, 23732305
- CSN2: PMID 21559340, 24905676, 24905676, 20518500, 20944998, 22693804
- CXCR1: PMID 23201691, 21556433, 22674865, 22893522, 21627114, 22571509
- CYCS: PMID 24149076, 20606266, 21239534, 22283143, 20404342, 19784710
- CYLD: PMID 23238352, 24176656, 22487137, 22126706, 21105416, 24892381
- CYREN: PMID 20454746, 24432871, 24119853, 22790141, 20175550, 22285114
- DAND5: PMID 20807505, 20946882, 22172574, 22172574, 22591173, 21695309
- DDR2 (discoidin domain receptor tyrosine kinase 2): PMID 25022984, 24130605, 21061018, 24497437, 20429564, 23385457
- DECR1: PMID 21108143, 21749647, 23578765, 23755111, 20211250, 23567841
- EGF: PMID 20166898, 23754285, 20713985, 21900236, 24106608, 24639790
- EPHB2: PMID 21605499, 22095091, 22193398, 21035435, 23954826, 20092996
- ETF1: PMID 20400505, 20166898, 20166898, 21476089, 22367205, 19940126
- F3 (coagulation factor III, tissue factor): PMID 24931420, 21410883, 20734839, 20875230, 24057019, 23665074
- F9: PMID 22391310, 23164711, 23164711, 23405741, 20463217, 23624795
- FABP4: PMID 20095591, 24266699, 20175561, 23582202, 21693557, 21476089
- FGD1: PMID 22171516, 22540645, 23975553, 21111185, 22171520, 23603471
- GCG: PMID 24014033, 21824263, 21416773, 24029898, 20424817, 20811038
- GCK: PMID 20564321, 25057441, 20975730, 22289782, 21404442, 21258033
- GGH: PMID 24873834, 23182824, 21510945, 21302253, 20662342, 24194756
- GLI1: PMID 22369969, 22391302, 24962990, 24962990, 21661123, 21921029
- GLI2: PMID 24463817, 20459090, 24962990, 21572341, 22009315, 20712011
- GPR39: PMID 21296392, 23089648, 24869658, 22545109, 23474197, 22879599
- GPX1: PMID 19597720, 21210247, 24462254, 23140661, 23056757, 21550164
- GRIN2A: PMID 21504727, 23007555, 23049922, 24504326, 21871936, 21725314
- GSTK1: PMID 20800258, 20673786, 24190491, 22366090, 20303951, 24082743
- HBB: PMID 20419210, 23044163, 21666979, 21660397, 20679145, 23945724
- HDAC2: PMID 21177534, 22429492, 21173110, 21456530, 22733990, 23898169
- HEBP1 (heme binding protein 1): PMID 24565835, 23377617, 21078376, 23536959, 23536959, 23251339
- HERC2: PMID 23763497, 20238111, 20803234, 20861469, 21647776, 23590137
- HFE (homeostatic iron regulator): PMID 24209328, 22964359, 20356673, 24887487, 22318759, 22395570
- HIPK2: PMID 21932419, 21248371, 20849851, 23703384, 23703384, 20234185
- HMOX1: PMID 22093310, 22093310, 22900010, 22900010, 23535229, 23535229
- HPD: PMID 20419467, 20594338, 20701691, 21289295, 24460923, 21302253
- HSPA4: PMID 21419130, 24021871, 24549593, 24243066, 22047796, 21406247
- ICAM1 (intercellular adhesion molecule 1): PMID 21614444, 21614444, 19906491, 22247465, 20861469, 21974847
- IDE: PMID 22819648, 24847884, 24735644, 23251339, 21454664, 20100827
- IFNG (interferon gamma): PMID 19581019, 20485880, 19906491, 20546583, 20944998, 24437307
- IGFBP1 (insulin like growth factor binding protein 1): PMID 24605636, 20404036, 20136438, 20799593, 20799593, 20662342
- IGHMBP2: PMID 20807505, 22988301, 23021546, 20143233, 22556427, 22556427
- IGKV1-27: PMID 21095585, 22633820, 22435820, 22034815, 24008839, 22366090
- IGLL1: PMID 20010849, 21930519, 23597670, 22885048, 23877741, 22666089
- IL10: PMID 20470442, 20485880, 21820028, 22350510, 21944888, 22004878
- IL2: PMID 21360058, 21360058, 22402883, 23565497, 22983538, 24152835
- IL3: PMID 22615619, 22801370, 21258009, 20133611, 20074339, 20074339
- IL6: PMID 20411330, 23127559, 23946654, 23070916, 22222917, 24041908
- INS: PMID 24459947, 20859764, 21512290, 21321113, 20963448, 22993080
- IRF6: PMID 21915762, 21239534, 22367205, 19922798, 23109506, 24008769
- KCNJ14: PMID 21347206, 21177862, 21980385, 21799889, 22685415, 22715365
- KLF4: PMID 22389506, 21290164, 21290164, 21177849, 24168184, 24244731
- KRT6B: PMID 20666829, 23246728, 24773513, 21916779, 22961697, 21301990
- LBX1: PMID 20384991, 23759101, 23266628, 23808407, 23818572, 23484021
- LDHA: PMID 24970229, 22024370, 22193398, 21291896, 21514806, 22247465
- LEP: PMID 24188897, 22393314, 21947794, 22001132, 24694605, 22948215
- LNPEP: PMID 23432754, 21477268, 22832069, 24432627, 22282626, 20659566
- LTA4H: PMID 20609366, 20609366, 22411732, 24333438, 24333438, 23733187
- MAPK3: PMID 23439134, 21245308, 22084630, 22095091, 21872641, 23466072
- MINDY3: PMID 22218730, 22224369, 20445237, 19896550, 22077347, 21895338
- MMP13: PMID 21669521, 20005097, 23627272, 20696203, 22017477, 20824169
- MMP2: PMID 22580443, 22580443, 21714093, 23458498, 23121406, 23121406
- MMP24: PMID 23185497, 24571227, 22206759, 24213506, 21417764, 24145028
- MMP7: PMID 21847360, 22642296, 22642296, 22642296, 24138815, 21552627
- MMP9: PMID 20060801, 20060801, 22845734, 22845734, 25035776, 25035776
- MPO: PMID 21416111, 22471211, 25004760, 23860598, 24361987, 24085602
- MTF1: PMID 23271123, 21514228, 22780964, 24722954, 24413216, 20427094
- MTG1: PMID 23769666, 22645663, 22511334, 21239585, 24338018, 23899293
- MTNR1B: PMID 22363575, 21599891, 22917840, 20238111, 20349027, 23368743
- MTR: PMID 23472070, 21919230, 24250921, 22372359, 20090508, 21779769
- MYC: PMID 21074851, 24884371, 24824526, 21176138, 24161561, 24831540
- NDUFA5: PMID 22126649, 23889525, 24397954, 21421812, 22627004, 19583966
- NFKB1: PMID 21462110, 20086238, 23667654, 24239949, 20651355, 20490319
- NHERF2: PMID 20375168, 20375168, 22234932, 23312518, 21693763, 24769727
- NSG1: PMID 20449419, 23981410, 22388986, 20356463, 21557991, 24061958
- OPTN: PMID 21670538, 21812888, 21333546, 23630457, 20949917, 19963271
- PAH: PMID 22097026, 20630567, 21751579, 23771645, 22116469, 20435470
- PAK3: PMID 22253232, 24702277, 21841135, 23329847, 24412385, 24586582
- PARP2: PMID 21356593, 24291818, 19836448, 24771347, 24856827, 21935692
- PARP3: PMID 23966999, 24168839, 21219335, 24494240, 22626733, 21325567
- PCNA: PMID 20554254, 22399488, 20064529, 20385554, 23907762, 20660093
- PDC: PMID 20102184, 20307496, 22903313, 22449972, 22113972, 20392822
- PDSS1: PMID 21664575, 22733541, 21419860, 21572341, 23872235, 25033298
- PGP: PMID 23808407, 22523284, 22890879, 24489313, 20015553, 22434380
- PHETA1: PMID 24530543, 23085165, 20971902, 22201456, 22405030, 22055569
- PITX1: PMID 24708690, 23272058, 23790592, 20658973, 22027646, 22535172
- PLG (plasminogen): PMID 21479991, 22293605, 22293605, 24465147, 22069611, 20211283
- PLXNA3: PMID 24288945, 21344277, 22592845, 20929986, 23990258, 24010359
- PML: PMID 22388986, 23867132, 23896981, 20493880, 20605448, 24489104
- POLD4: PMID 22261248, 20554254, 22134001, 20616052, 22110361, 21557991
- PPARG: PMID 20681585, 20236758, 22030397, 22583413, 21179202, 25049813
- PPT1 (palmitoyl-protein thioesterase 1): PMID 20527916, 22609964, 21598338, 24650723, 20030666, 20030666
- PR@: PMID 23713992, 24449848, 23918801, 24665446, 21950243, 20664850
- PRDX2: PMID 21264406, 21317326, 23061624, 23072804, 20355082, 22851657
- PRL: PMID 23182824, 21510945, 23392368, 20427283, 20975730, 20415603
- PRRT2: PMID 21615172, 21378023, 22913772, 24338187, 24592952, 22027089
- PRSS3: PMID 20060801, 23243241, 23988809, 20202937, 23167584, 21767650
- PTH: PMID 22308851, 20941516, 23797848, 20587866, 20587866, 20101473
- QRSL1: PMID 23428586, 19889636, 24750216, 21310620, 23142663, 24531706
- REG3A: PMID 20415603, 21404442, 21178827, 22018150, 21682678, 22587803
- REXO1L1P: PMID 19768661, 23845877, 21216094, 24082625, 22126615, 21108143
- RHO: PMID 19784807, 22019301, 22024047, 24226809, 24576874, 20725840
- RNASEH2A: PMID 21104993, 20092996, 22308434, 22308434, 20211250, 21834944
- ROS1: PMID 22053726, 23892165, 22127738, 24726941, 21359283, 21680231
- RUNX1: PMID 23858473, 21750091, 24495476, 24495476, 22308434, 23776681
- RUNX2: PMID 23822348, 21173110, 21493287, 19913120, 19913120, 21559363
- SETD2: PMID 21248371, 21693763, 20564420, 22523246, 23413029, 21179202
- SIL1 (SIL1 nucleotide exchange factor): PMID 22946012, 21671089, 21660546, 23776785, 20609027, 22664333
- SLC22A3 (solute carrier family 22 member 3): PMID 22130890, 22388986, 21915945, 23104082, 22315219, 21916779
- SLC25A16: PMID 20696578, 21639089, 22034815, 23922206, 20460361, 22402181
- SLC25A20: PMID 22878862, 21504782, 20504366, 20570355, 19818877, 21174971
- SLC30A10: PMID 20479680, 23711853, 23505636, 20432464, 22902622, 21756885
- SLC30A2: PMID 20479680, 21289295, 24456035, 20579458, 23070916, 19760107
- SLC30A3: PMID 21911210, 20432464, 20006607, 21245308, 21036893, 21036893
- SLC30A4: PMID 22621784, 20703826, 19371353, 21702047, 23368743, 22254085
- SLC30A5: PMID 21887337, 21887337, 22902622, 20703826, 21702047, 21490290
- SLC30A7 (solute carrier family 30 member 7): PMID 24770585, 20703826, 21621325, 23104082, 21490290, 23403124
- SLC39A14: PMID 22297381, 24548602, 21239534, 21445361, 23052185, 23052185
- SLC39A2: PMID 21603979, 24936057, 19369052, 21508100, 22209006, 23921484
- SLC39A3 (solute carrier family 39 member 3): PMID 22570624, 24862443, 22693027, 24922175, 23378263, 23378263
- SLC39A4: PMID 20479680, 23331012, 21907902, 21906148, 21803616, 21603979
- SLC39A6: PMID 23046653, 21079769, 22852056, 21422171, 22110740, 23437163
- SLC39A7: PMID 23785054, 22912764, 22912764, 22912764, 22317921, 21702047
- SLC39A8: PMID 21525204, 24989470, 24989470, 22714560, 21930242, 22456662
- SLC4A1: PMID 24119853, 21682854, 24824562, 24731025, 24989469, 20958917
- SLC52A2: PMID 20172725, 21417297, 23899925, 23499237, 21273067, 22326320
- SLC6A3: PMID 20806985, 21569825, 21569825, 23436987, 23700944, 20688912
- SLC7A1: PMID 21616166, 21416111, 24874230, 23845877, 20036325, 19913913
- SOD1: PMID 22092237, 20393840, 22105012, 23861627, 19830591, 22770699
- STAT3: PMID 20215335, 24152835, 24721355, 24721355, 21936769, 23437163
- TACR2: PMID 22587596, 24976867, 20459090, 20032457, 21888914, 24787148
- TAOK1: PMID 24637277, 22820345, 23584475, 21306441, 22983538, 24419377
- TAS2R62P: PMID 23149234, 22269164, 22269164, 21876828, 21179415, 23741496
- TBX1: PMID 22902584, 22431330, 24744692, 24892530, 24528753, 22677015
- TCOF1: PMID 23612114, 21752964, 20235149, 24586428, 20979698, 20629177
- TNF: PMID 23442027, 21872663, 24823619, 24403477, 23779109, 20499416
- TNFAIP1 (TNF alpha induced protein 1): PMID 21167687, 21653802, 22695968, 24462267, 23402713, 24225356
- TP53: PMID 21226480, 22715313, 24273427, 23065235, 21752964, 22253232
- TPM3: PMID 23924433, 19962295, 22760644, 22760644, 24646148, 20683493
- TRAF3: PMID 22050749, 21477268, 23860593, 23860593, 21457188, 24008839
- TRAPPC9: PMID 21435956, 21721405, 23058200, 22447746, 21802706, 22331507
- TSC1 (TSC complex subunit 1): PMID 22149438, 22389506, 21803616, 22715313, 21592321, 22313050
- TTR: PMID 21272319, 22952182, 20706804, 21443108, 22245802, 24180278
- TYRP1: PMID 21207320, 23630457, 22524812, 22528104, 23719866, 24911951
- UBE2K: PMID 20376576, 23231430, 22709868, 24098672, 20624960, 20711444
- VEGFA: PMID 23554731, 20839997, 22701369, 22284340, 22284340, 24518303
- WT1 (WT1 transcription factor): PMID 24927120, 21798259, 22415091, 22415091, 22415091, 23291318
- ZBTB16: PMID 23727884, 20236758, 23222735, 20065070, 22500835, 20338044
- ZEB1: PMID 21593765, 23584475, 20375168, 23957009, 21717425, 22190929
- ZKSCAN7: PMID 24523353, 23257164, 23471540, 20680829, 22127738, 21134909
- ZMPSTE24: PMID 22448028, 23539603, 21610090, 21178827, 23539602, 20696584
- ZNF234: PMID 24647005, 22675124, 24106272, 21419860, 20506119, 20035903
- ZNF587B: PMID 20691397, 24388519, 21574551, 23780839, 24718797, 20423894
